# immunodeficiency 98

Organism: Xenopus laevis
Source: Alliance of Genome Resources disease annotations
Evidence codes: IEA electronic annotation

A combined T cell and B cell immunodeficiency that is characterized by recurrent infections associated with lymphoproliferation and autoinflammation in the first decade of life and that has material basis in hemizygous mutation in the TLR8 gene on chromosome Xp22.

Associated genes (1):
- tlr8.L (toll like receptor 8 L homeolog): implicated via orthology, IEA based on TLR8 (Hsa)

Identifier: DOID:0061068
Synonyms: IMD98; inflammation, neutropenia, bone marrow failure, and lymphoproliferation caused by TLR8; INFLTR8; X-linked immunodeficiency 98 with autoinflammation
Parent terms: is a X-linked recessive disease; is a combined T cell and B cell immunodeficiency; is a Hereditary Autoinflammatory Diseases
